Organism: Homo sapiens
Source: MSigDB 2026.2.Hs, GO molecular function

Members (24):
AKAP14, PRRC1, KCNQ1, AKAP1, AKAP9, AKAP6, AKAP11, WASF2, TDRD10, ACBD3, AKAP5, WASF1, AKAP19, AKAP8, RYR2, GSKIP, AKAP8L, EZR, ARFGEF2, PRKACA, WASF3, ARFGEF1, SPATC1L, AKAP7

Gene list: GOMF_PROTEIN_KINASE_A_REGULATORY_SUBUNIT_BINDING
protein kinase A regulatory subunit binding
Exact source: GO:0034237
